mRNA Editing R-HSA-75072
Homo sapiens, Enrichr library Reactome 2022

Set type: genes taking part in a curated pathway
Resource: https://reactome.org/download-data

Genes (10):
A1CF ADAR ADARB1 APOBEC1 APOBEC2 APOBEC3A_B APOBEC3B APOBEC3C APOBEC3H APOBEC4
